Organism: Homo sapiens
Source: Probes & Drugs

Targets (6):
- HPGD (15-hydroxyprostaglandin dehydrogenase): biochemical pActivity 4.45
- GLA (galactosidase alpha): biochemical pActivity 4.35
- HSD17B10 (hydroxysteroid 17-beta dehydrogenase 10): biochemical pActivity 4.5
- MAPK1 (mitogen-activated protein kinase 1): biochemical pActivity 4.4
- ALDH1A1 (aldehyde dehydrogenase 1 family member A1): biochemical pActivity 4.4
- KDM4E (lysine demethylase 4E): biochemical pActivity 4.45

Compound: PD008008
